Disease: Pain in limb
Species: Homo sapiens
Database: DisGeNET, all sources
UMLS: C0030196
Class: Sign or Symptom

Score 0.1 to 0.3 (9):
CLCN1, MME, MPV17, NEB, SCN4A, TGFB1, PRKRA, TREX1, RIF1

Score below 0.1, mostly text-mined (7):
- CXCL8 (C-X-C motif chemokine ligand 8)
- LTA (lymphotoxin alpha)
- POMC (proopiomelanocortin)
- SAA1 (serum amyloid A1)
- SAA2 (serum amyloid A2)
- TNF (tumor necrosis factor)
- MCF2L2 (MCF.2 cell line derived transforming sequence-like 2)
